# GO0032471 reduction of endoplasmic reticulum calcium ion concentration

Organism: Homo sapiens
Source: miEAA, miRWalk GO mature

microRNAs (18):
hsa-miR-483-3p hsa-miR-484 hsa-miR-375-3p hsa-miR-1-3p hsa-miR-122-5p hsa-miR-505-3p hsa-miR-125b-5p hsa-miR-29a-3p hsa-miR-346 hsa-miR-125a-5p hsa-miR-365a-3p hsa-miR-148b-3p hsa-miR-222-3p hsa-miR-296-5p hsa-miR-504-5p hsa-miR-30a-5p hsa-miR-92a-3p hsa-miR-221-3p
